Transcription factor: CDX2 (caudal type homeobox 2)
Species: Homo sapiens
Database: TransmiR v3, literature

Activated microRNAs (3):
- hsa-mir-125b: PMID 21903586
- hsa-mir-615: PMID 26269116
- hsa-mir-744: A549, ChIP; PMID 34790744

Repressed microRNAs (1):
- hsa-mir-145: LNCaP, ChIP; PMID 31249806
